Cell type: Cancer cell, Skin, Cutaneous neurofibroma
Species: Mus musculus
Database: CellMarker 2.0
Cell Ontology: CL:0001064
Papers: Spatiotemporal Loss of NF1 in Schwann Cell Lineage Leads to Different Types of Cutaneous Neurofibroma Susceptible to Modification by the Hippo Pathway. Cancer discovery 2019 (PMID 30348677)
Tissue: Skin
Condition: Cutaneous neurofibroma

Marker genes (1):
- Hoxb7 (homeobox B7): experiment (PMID 30348677)
